Organism: Homo sapiens
Source: miEAA, NPInter mature

microRNAs (3):
- hsa-miR-1197
- hsa-miR-370-3p
- hsa-miR-6893-3p

microRNA set: NONHSAG030498
